CBS (Homo sapiens): relations recorded in curated interaction databases

CBS interacts with AAR2 (BioGRID) [PMID 28515276]; ABAT (BioGRID) [PMID 26344197]; ACE2 (BioGRID) [PMID 36057605]; AIMP2 (BioGRID) [PMID 35546148]; ANKRD55 (BioGRID) [PMID 31620119]; AP1B1 (BioGRID) [PMID 26344197]; ARHGAP11B (IntAct/BioGRID) [PMID 32203420]; ARHGAP24 (BioGRID) [PMID 36168627]; ARHGAP26 (BioGRID) [PMID 32203420]; ARHGAP29 (IntAct/BioGRID) [PMID 32203420]; ARHGAP32 (BioGRID) [PMID 32203420]; ARHGAP35 (BioGRID) [PMID 32203420]; ASNS (BioGRID) [PMID 26344197]; ASXL1 (BioGRID) [PMID 36180891]; ASXL2 (BioGRID) [PMID 36180891]; ASXL3 (BioGRID) [PMID 36180891]; ATRX (IntAct) [PMID 35914814]; BAG1 (BioGRID) [PMID 34428256]; BIRC3 (BioGRID) [PMID 30948266]; CAMK2A (IntAct) [PMID 32814053]; CARS1 (BioGRID) [PMID 26344197]; CBX4 (BioGRID) [PMID 17087506]; CCNF (BioGRID) [PMID 33729478]; CDK2 (BioGRID) [PMID 21319273]; CERT1 (IntAct/BioGRID) [PMID 10688190, 19447967].
CBS interacts with CLEC16A (BioGRID) [PMID 36538041]; COPS5 (BioGRID) [PMID 31950832]; CTBP2 (BioGRID) [PMID 30585266]; CTH (BioGRID) [PMID 26344197]; CTNNB1 (IntAct) [PMID 32814053]; CUL3 (BioGRID) [PMID 35563538]; CYTH1 (IntAct) [PMID 32814053]; DAXX (BioGRID) [PMID 21988832]; DBNL (BioGRID) [PMID 22863883]; DDRGK1 (BioGRID) [PMID 32807901]; DERA (BioGRID) [PMID 22863883]; EEF1A1 (BioGRID) [PMID 26344197]; EFTUD2 (BioGRID) [PMID 28515276]; EGLN3 (BioGRID) [PMID 26972000]; EHHADH (IntAct/BioGRID) [PMID 25416956, 31515488]; EIF3B (IntAct/BioGRID) [PMID 30021884]; ENOPH1 (BioGRID) [PMID 26344197]; ERO1A (BioGRID) [PMID 22863883]; FAF1 (IntAct) [PMID 35914814]; FKBP6 (IntAct) [PMID 32814053]; FXR1 (IntAct/BioGRID) [PMID 21653829]; FXR2 (IntAct/BioGRID/HPRD) [PMID 16189514, 21653829, 31515488]; FYN (IntAct) [PMID 32814053]; GABARAP (IntAct) [PMID 20562859]; GAL (IntAct) [PMID 32814053].
CBS interacts with GON7 (BioGRID) [PMID 22863883]; GOPC (BioGRID) [PMID 22863883]; GPN1 (BioGRID) [PMID 22863883]; GPSM1 (BioGRID) [PMID 23718855]; HGS (BioGRID) [PMID 19019082]; HID1 (IntAct/BioGRID/HPRD) [PMID 16189514, 31515488]; HIPK1 (IntAct) [PMID 35914814]; HNF4A (BIND) [PMID 14988562]; HSF1 (BioGRID) [PMID 22863883]; HSP90AB1 (IntAct) [PMID 25910212]; HSPA8 (IntAct) [PMID 25910212]; HSPE1 (BioGRID) [PMID 26344197]; HTT (IntAct/HPRD) [PMID 9466992, 32814053]; IARS1 (BioGRID) [PMID 26344197]; IPO4 (BioGRID) [PMID 22863883]; IREB2 (BioGRID) [PMID 22863883]; KAT5 (IntAct) [PMID 32814053]; KAT6A (BioGRID) [PMID 36180891]; KDF1 (BioGRID) [PMID 32239614]; KIF14 (BioGRID) [PMID 31586073]; KIF23 (BioGRID) [PMID 31586073]; LRRK2 (IntAct) [PMID 31046837]; LRSAM1 (BioGRID) [PMID 22863883]; MSX2 (BioGRID) [PMID 35356984]; MYC (IntAct) [PMID 27107014].
CBS interacts with NAA40 (BioGRID) [PMID 33916271]; NEK7 (IntAct/BioGRID) [PMID 27173435]; NF2 (BioGRID) [PMID 26549023]; NMD3 (BioGRID) [PMID 26344197]; NPLOC4 (BioGRID) [PMID 22863883]; NR2C2 (BioGRID) [PMID 30463901]; NTAQ1 (IntAct/BioGRID) [PMID 27107012]; NTRK1 (BioGRID) [PMID 25921289]; NUCB1 (BioGRID) [PMID 22863883]; OAT (BioGRID) [PMID 26344197]; OGT (BioGRID) [PMID 32994395]; OPTN (BioGRID) [PMID 33545068]; OTUB1 (IntAct/BioGRID) [PMID 26752685]; PA2G4 (IntAct/BioGRID) [PMID 27173435]; PAGE4 (BioGRID) [PMID 32698014]; PARP6 (BioGRID) [PMID 22863883]; PAX6 (IntAct) [PMID 35914814]; PDLIM5 (BioGRID) [PMID 22863883]; PIAS1 (BioGRID) [PMID 17087506]; PIAS2 (IntAct/BioGRID) [PMID 32296183, 35914814]; PIAS3 (BioGRID) [PMID 17087506]; PIH1D1 (BioGRID) [PMID 28515276]; PIN1 (IntAct/BioGRID) [PMID 25416956, 31515488]; PKM (BioGRID) [PMID 22863883]; PLEKHA4 (BioGRID) [PMID 31091453].
CBS interacts with PLIN3 (BioGRID) [PMID 22863883]; PREX1 (IntAct/BioGRID) [PMID 32203420]; PRKACA (IntAct) [PMID 32814053]; PRKAG1 (IntAct/BioGRID) [PMID 25416956]; PRKAR1A (IntAct/BioGRID) [PMID 21900206]; PRKN (BioGRID) [PMID 35509820]; PRMT1 (BioGRID) [PMID 34728620]; PRNP (BioGRID) [PMID 36543142]; PSMA1 (IntAct/BioGRID) [PMID 25416956, 31515488]; PTPRR (BioGRID) [PMID 27432908]; QARS1 (BioGRID) [PMID 26344197]; RAD23B (BioGRID) [PMID 22863883]; RANBP9 (BioGRID) [PMID 17087506]; RECQL4 (BioGRID) [PMID 29229926]; RSU1 (BioGRID) [PMID 26344197]; RTF2 (BioGRID) [PMID 26344197]; SATB1 (IntAct) [PMID 35914814]; SEC24B (BioGRID) [PMID 26344197]; SEC31A (BioGRID) [PMID 26344197]; SKIC2 (BioGRID) [PMID 26344197]; SLF2 (IntAct) [PMID 35914814]; SMARCAD1 (IntAct) [PMID 35914814]; SNAI1 (BioGRID) [PMID 29331416]; SNRNP70 (IntAct) [PMID 35914814]; SRP14 (BioGRID) [PMID 22863883].
CBS interacts with STAU1 (BioGRID) [PMID 30948266]; STIP1 (BioGRID) [PMID 33239621]; TPM1 (IntAct/BioGRID) [PMID 30021884]; TPT1 (IntAct) [PMID 27607350]; TRAP1 (IntAct/BioGRID) [PMID 27173435]; TRIM25 (BioGRID) [PMID 29117863]; TRIM28 (BioGRID) [PMID 29955894]; TRIM67 (BioGRID) [PMID 36215168]; TUBA8 (BioGRID) [PMID 25416956]; UBA2 (BioGRID) [PMID 22863883]; UBA5 (BioGRID) [PMID 22863883]; UBASH3A (IntAct/BioGRID) [PMID 25416956, 31515488]; UBC (BioGRID) [PMID 16196087]; UBE2I (IntAct/BioGRID) [PMID 17087506, 25416956, 32296183, 35914814]; UBE2N (IntAct/BioGRID) [PMID 27173435]; UBE3B (BioGRID) [PMID 26344197]; UFL1 (BioGRID) [PMID 32807901]; UGP2 (IntAct/BioGRID) [PMID 21988832]; VBP1 (BioGRID) [PMID 26344197]; VTA1 (IntAct/BioGRID/HPRD) [PMID 16189514, 31515488]; WWP2 (BioGRID) [PMID 31048545]; YTHDF2 (BioGRID) [PMID 35499052]; ZDHHC17 (IntAct/BioGRID) [PMID 24705354]; ZDHHC5 (IntAct) [PMID 31402609]; ZFYVE16 (BioGRID) [PMID 34761192].
CBS interacts with ZMYM5 (IntAct/BioGRID) [PMID 32296183, 35914814]; ZNF181 (IntAct) [PMID 35914814]; ZNF451 (IntAct) [PMID 35914814]; ZRANB1 (BioGRID) [PMID 35944360].